Gene set: n-methyl-d-aspartate selective glutamate receptor complex
Species: Homo sapiens
Database: Harmonizome dataset COMPARTMENTS Text-mining Protein Localization Evidence Scores
Description: An assembly of four or five subunits which form a structure with an extracellular N-terminus and a large loop that together form the ligand binding domain. The C-terminus is intracellular. The ionotropic glutamate receptor complex itself acts as a ligand gated ion channel; on binding glutamate, charged ions pass through a channel in the center of the receptor complex. NMDA receptors are composed of assemblies of NR1 subunits (Figure 3) and NR2 subunits, which can be one of four separate gene products (NR2A-D). Expression of both subunits are required to form functional channels. The glutamate binding domain is formed at the junction of NR1 and NR2 subunits. NMDA receptors are permeable to calcium ions as well as being permeable to other ions. Thus NMDA receptor activation leads to a calcium influx into the post-synaptic cells, a signal thought to be crucial for the induction of NMDA-receptor dependent LTP and LTD. (Gene Ontology, GO_0017146)
Set type: cellular component
Association: protein-cellular component associations from automated text-mining of biomedical literature
Measurement: association by text-mining

Genes (8):
GRIK1, GRIA4, RELN, GRM1, GRIA1, MGAM, FOS, JUN
